Organism: Homo sapiens
Source: DIANA-TarBase v9

Targets supported by PAR-CLIP (24):
- AMD1 (adenosylmethionine decarboxylase 1)
- AP1M1 (adaptor related protein complex 1 subunit mu 1)
- CALU (calumenin)
- CCN2 (cellular communication network factor 2)
- DDX3Y (DEAD-box helicase 3 Y-linked)
- DNMT3B (DNA methyltransferase 3 beta)
- EIF4G2 (eukaryotic translation initiation factor 4 gamma 2)
- GNL3 (G protein nucleolar 3)
- GPR180 (G protein-coupled receptor 180)
- HIVEP1 (HIVEP zinc finger 1)
- LONRF1 (LON peptidase N-terminal domain and ring finger 1)
- MBNL1 (muscleblind like splicing regulator 1)
- MEX3B (mex-3 RNA binding family member B)
- MTRNR2L1 (MT-RNR2 like 1 (pseudogene))
- NT5E (5'-nucleotidase ecto)
- PCDHGA3 (protocadherin gamma subfamily A, 3)
- PRDM12 (PR/SET domain 12)
- PRKDC (protein kinase, DNA-activated, catalytic subunit)
- PTPRA (protein tyrosine phosphatase receptor type A)
- RAB10 (RAB10, member RAS oncogene family)
- SMG1 (SMG1 nonsense mediated mRNA decay associated PI3K related kinase)
- THAP4 (THAP domain containing 4)
- UBR4 (ubiquitin protein ligase E3 component n-recognin 4)
- ZNF292 (zinc finger protein 292)

microRNA: hsa-miR-302d-5p
